# posterior crown of node

Organism: Mus musculus
Source: Alliance of Genome Resources curated wild-type expression
Aspect: anatomical structure

Genes expressed here (1):
- Mixl1 (Mix paired-like homeobox): (TS10, immunohistochemistry) PMID:24632399; (TS11, immunohistochemistry) PMID:24632399; 1 more

Identifier: EMAPA:38140
Parent terms: part of node
